PHso1R(WBbt:0004110)
Caenorhabditis elegans, WormEnrichr library Anatomic Associations WormBase 2018

Set type: genes associated with an anatomical structure

Genes (14):
- unc-73 (CRAL-TRIO domain-containing protein;DH domain-containing protein;Rho guanine nucleotide exchange factor 26;Triple functional domain protein)
- daf-6 (SSD domain-containing protein)
- mab-31 (Male abnormal protein mab-31)
- ser-3 (G-protein coupled receptors family 1 profile domain-containing protein)
- lin-44 (Abnormal cell lineage protein 44)
- inx-5 (Innexin-5)
- unc-53 (Adapter protein unc-53;Calponin-homology (CH) domain-containing protein)
- pnc-1 (nicotinamidase)
- hlh-29 (BHLH domain-containing protein)
- wrt-5 (Warthog protein 5)
- trak-1 (HAP1 N-terminal domain-containing protein)
- lite-1 (High-energy light unresponsive protein 1)
- ztf-16 (Zinc finger protein ztf-16)
- alr-1 (Homeobox ARX homolog alr-1)
